protein localization to vacuole
Homo sapiens, Harmonizome dataset GO Biological Process Annotations 2025

A process in which a protein is transported to, or maintained at, a location in a vacuole. (Gene Ontology, GO_0072665)

Link: http://amigo.geneontology.org/amigo/term/GO:0072665
Set type: biological process
Association: gene-biological process associations from curated gene annotations
Measurement: association by literature curation

Genes (17):
- RRAGA (Ras related GTP binding A)
- CD81 (CD81 molecule)
- RNF128 (ring finger protein 128)
- SH3GLB1 (SH3 domain containing GRB2 like, endophilin B1)
- ATP13A2 (ATPase cation transporting 13A2)
- KICS2 (KICSTOR subunit 2)
- RTN4 (reticulon 4)
- SH3BP4 (SH3 domain binding protein 4)
- LMBRD1 (LMBR1 domain containing 1)
- GBP1 (guanylate binding protein 1)
- KPTN (kaptin, actin binding protein)
- SZT2 (SZT2 subunit of KICSTOR complex)
- GLMP (glycosylated lysosomal membrane protein)
- LAMTOR4 (late endosomal/lysosomal adaptor, MAPK and MTOR activator 4)
- MFSD1 (major facilitator superfamily domain containing 1)
- LAMTOR5 (late endosomal/lysosomal adaptor, MAPK and MTOR activator 5)
- RRAGC (Ras related GTP binding C)
